Regulator: PER2 (period circadian regulator 2)
Organism: Homo sapiens
Source: RegNetwork

Targets (19):
- TWIST1 (twist family bHLH transcription factor 1)
- SKP1 (S-phase kinase associated protein 1)
- BMAL1 (basic helix-loop-helix ARNT like 1)
- BTRC (beta-transducin repeat containing E3 ubiquitin protein ligase)
- PER2 (period circadian regulator 2)
- CRY1 (cryptochrome circadian regulator 1)
- CRY2 (cryptochrome circadian regulator 2)
- CSNK1E (casein kinase 1 epsilon)
- PER1 (period circadian regulator 1)
- SNAI2 (snail family transcriptional repressor 2)
- SKP1P2 (SKP1 pseudogene 2)
- NPAS2 (neuronal PAS domain protein 2)
- CSNK1D (casein kinase 1 delta)
- CUL1 (cullin 1)
- PER3 (period circadian regulator 3)
- TIMELESS (timeless circadian regulator)
- FBXW11 (F-box and WD repeat domain containing 11)
- CLOCK (clock circadian regulator)
- RBX1 (ring-box 1)
